Organism: Mus musculus
Source: Gene Ontology annotations
Aspect: biological process
Evidence codes: IBA biological aspect of ancestor; IDA direct assay; IEA electronic annotation; IGI genetic interaction; IMP mutant phenotype; ISA sequence alignment; ISO sequence orthology; ISS sequence or structural similarity; NAS non-traceable author statement; TAS traceable author statement

Genes annotated directly (66):
- Nup85 (nucleoporin 85): acts upstream of or within, ISA PMID:15995708
- Stat1 (signal transducer and activator of transcription 1): acts upstream of or within, IDA (occurs in macrophage) PMID:12872135
- Csf2rb (colony stimulating factor 2 receptor, beta, low-affinity (granulocyte-macrophage)): acts upstream of or within, IDA PMID:19109256 | involved in, IEA
- Jak3 (Janus kinase 3): acts upstream of or within, IDA (occurs in T cell) PMID:8022486 | involved in, IBA; ISO; IEA
- Nfkbiz (nuclear factor of kappa light polypeptide gene enhancer in B cells inhibitor, zeta): involved in, IMP PMID:30224457; IMP PMID:31622280
- Klf6 (Kruppel-like transcription factor 6): acts upstream of or within, IDA PMID:10880228
- Edar (ectodysplasin-A receptor): involved in, IMP (positively regulates canonical NF-kappaB signal transduction) PMID:19619491; IBA; IEA; ISO
- Stat5a (signal transducer and activator of transcription 5A): acts upstream of or within, IDA (occurs in T cell) PMID:10485657 | involved in, IBA; IEA
- Il20ra (interleukin 20 receptor, alpha): acts upstream of or within, IMP PMID:21844205 | involved in, IBA
- Jak1 (Janus kinase 1): acts upstream of or within, IDA (occurs in T cell) PMID:8022486 | involved in, IBA; IEA; ISO
- Clcf1 (cardiotrophin-like cytokine factor 1): involved in, ISS (part of CNTFR-CLCF1 complex); ISS (part of CRLF-CLCF1 complex); ISS; IEA; 1 more
- Il3ra (interleukin 3 receptor, alpha chain): acts upstream of or within, IDA PMID:19109256
- Il7r (interleukin 7 receptor): acts upstream of or within, ISO
- Numbl (numb-like): involved in, ISS; IEA; ISO
- Il11ra1 (interleukin 11 receptor subunit alpha 1): acts upstream of or within, IDA (occurs in pro-B cell) PMID:7957045 | involved in, IBA
- Iigp1 (interferon inducible GTPase 1): acts upstream of or within, TAS PMID:9862701
- Osmr (oncostatin M receptor): involved in, IBA; ISO
- Sh2b2 (SH2B adaptor protein 2): acts upstream of or within, IDA (occurs in mast cell) PMID:10872802
- Il10rb (interleukin 10 receptor, beta): involved in, IBA; IEA
- Nfkb1 (nuclear factor of kappa light polypeptide gene enhancer in B cells 1, p105): acts upstream of or within, IMP (occurs in dendritic cell) PMID:33087566
- Stat4 (signal transducer and activator of transcription 4): acts upstream of or within, IDA (occurs in T-helper 1 cell) PMID:11894097; IDA PMID:12213961 | involved in, IBA; IEA
- Il1rl2 (interleukin 1 receptor-like 2): acts upstream of or within, IMP (occurs in keratinocyte) PMID:32345660; IMP PMID:33087566 | involved in, IEA
- Cebpa (CCAAT/enhancer binding protein alpha): involved in, NAS PMID:15664994
- Irak4 (interleukin-1 receptor-associated kinase 4): acts upstream of or within, IDA PMID:15292196 | involved in, IBA; ISO; IEA
- Cntfr (ciliary neurotrophic factor receptor): involved in, ISS (part of CNTFR-CLCF1 complex); IEA; ISO
- Il2rb (interleukin 2 receptor, beta chain): acts upstream of or within, ISO
- Cx3cl1 (C-X3-C motif chemokine ligand 1): acts upstream of or within, IMP PMID:18971423
- Il5 (interleukin 5): involved in, ISO; IEA
- Socs1 (suppressor of cytokine signaling 1): acts upstream of or within, IMP PMID:11606785; IDA PMID:9202126; IDA PMID:9202127 | involved in, IBA
- Fkbp1a (FK506 binding protein 1a): acts upstream of or within, IMP PMID:14605212
- Cx3cr1 (C-X3-C motif chemokine receptor 1): acts upstream of or within, IMP PMID:18971423
- Crlf1 (cytokine receptor-like factor 1): involved in, ISS (part of CRLF-CLCF1 complex); IBA; IEA; ISO
- Stat6 (signal transducer and activator of transcription 6): involved in, ISS; IBA; ISO; IEA
- Pf4 (platelet factor 4): involved in, ISS
- Bad (BCL2-associated agonist of cell death): acts upstream of or within, IDA (occurs in pro-B cell) PMID:14967141
- Flt3 (FMS-like tyrosine kinase 3): involved in, IMP PMID:18469816; IBA
- Pirb (paired Ig-like receptor B): acts upstream of or within, IMP PMID:12021780 | involved in, IBA
- Fosl1 (fos-like antigen 1): acts upstream of or within, IMP PMID:30990796
- Socs5 (suppressor of cytokine signaling 5): involved in, IDA PMID:12242343; IBA
- Fer (FER tyrosine kinase): involved in, ISS; IEA; ISO
- Traf3ip2 (TRAF3 interacting protein 2): involved in, IMP PMID:19155511
- Eda (ectodysplasin-A): involved in, ISS; ISO
- Ptpn6 (protein tyrosine phosphatase, non-receptor type 6): acts upstream of or within, TAS PMID:8943354
- Slc1a1 (solute carrier family 1 (neuronal/epithelial high affinity glutamate transporter, system Xag), member 1): involved in, IMP (occurs in blood) PMID:28886095
- Lifr (LIF receptor alpha): acts upstream of or within, ISO | involved in, ISS (part of plasma membrane signaling receptor complex); IBA; ISO
- Myd88 (myeloid differentiation primary response gene 88): acts upstream of or within, IMP (occurs in dendritic cell) PMID:33087566 | involved in, ISO; IEA
- Il23r (interleukin 23 receptor): acts upstream of or within, ISO PMID:12023369 | involved in, IBA
- Il1rap (interleukin 1 receptor accessory protein): acts upstream of or within, IDA PMID:11880380 | involved in, IBA
- Irf5 (interferon regulatory factor 5): involved in, IDA PMID:15665823; IDA PMID:25326420; IBA; IEA; 1 more
- Grem2 (gremlin 2, DAN family BMP antagonist): involved in, IMP PMID:23850456
- Il1r1 (interleukin 1 receptor, type I): acts upstream of or within, IDA PMID:11880380; IDA PMID:15292196
- Fbxo21 (F-box protein 21): acts upstream of or within, IMP PMID:35987460
- Trbv13-2 (T cell receptor beta, variable 13-2): acts upstream of or within, IDA (occurs in thymocyte) PMID:18958875
- Kit (Kit proto-oncogene receptor tyrosine kinase): acts upstream of or within, IDA (occurs in mast cell) PMID:10872802 | involved in, IEA; ISO
- Stat3 (signal transducer and activator of transcription 3): involved in, NAS PMID:15664994; IEA; ISO
- Cnot9 (CCR4-NOT transcription complex, subunit 9): acts upstream of or within, IDA PMID:10880228
- Irak3 (interleukin-1 receptor-associated kinase 3): involved in, IDA PMID:12054681
- Il6st (interleukin 6 signal transducer): acts upstream of or within, IDA (occurs in pro-B cell) PMID:7957045 | involved in, ISS (part of plasma membrane signaling receptor complex); IBA; IEA; ISO
- Il3 (interleukin 3): acts upstream of or within, IDA PMID:7519779
- Stat5b (signal transducer and activator of transcription 5B): acts upstream of or within, IDA (occurs in T cell) PMID:10485657 | involved in, IBA; IEA
- Ereg (epiregulin): involved in, IEA; ISO; ISS PMID:9419975
- Tnfrsf1a (tumor necrosis factor receptor superfamily, member 1a): acts upstream of or within, IMP (occurs in macrophage) PMID:11588035
- Ccl2 (C-C motif chemokine ligand 2): involved in, ISO; IEA
- Jak2 (Janus kinase 2): acts upstream of or within, TAS PMID:12147240 | involved in, IGI with UniProtKB:P01241 (has input UniProtKB:P01241) PMID:7782332; IMP PMID:9590173; IMP PMID:9590174; IBA; 2 more
- Irak1 (interleukin-1 receptor-associated kinase 1): acts upstream of or within, IDA PMID:15292196 | involved in, ISO
- Zc3h15 (zinc finger CCCH-type containing 15): acts upstream of or within, IDA PMID:10880228

Genes annotated directly: involved in, IBA (38):
Cish, Csf3r, F3, Ghr, Ifngr1, Ifngr2, Ifnlr1, Il10ra, Il11ra2, Il12rb1, Il12rb2, Il13ra1, Il13ra2, Il16, Il18, Il1f10, Il20rb, Il21r, Il22ra1, Il22ra2, Il2rg, Il36a, Il36b, Il36g, Il5ra,
Lepr, Lilra5, Lilra6, P3r3urf, Pira12, Pira13, Pira2, Prlr, Socs2, Socs3, Socs4, Tnfrsf19, Tyk2

Genes annotated directly: involved in, IEA; ISO (9):
Csf1r, Duox1, Edn2, Ifnar1, Il7, Pik3r1, Ptpn11, Rela, Tnfsf11

Genes annotated directly: involved in, ISO (13):
- Il6 (interleukin 6)
- Ifnk (interferon kappa)
- Tslp (thymic stromal lymphopoietin)
- Ccr2 (C-C motif chemokine receptor 2)
- Irs1 (insulin receptor substrate 1)
- Il31 (interleukin 31)
- Il6ra (interleukin 6 receptor, alpha)
- Ifnb1 (interferon beta 1, fibroblast)
- Kras (Kras proto-oncogene, GTPase)
- Duox2 (dual oxidase 2)
- Cntf (ciliary neurotrophic factor)
- Traf6 (TNF receptor-associated factor 6)
- Crlf2 (cytokine receptor-like factor 2)

Genes annotated directly: involved in, IEA (8):
Cd44, Csf2rb2, Ebi3, Fzd4, Il1r2, Il1rapl2, Inhba, Traf5

Genes annotated directly: involved in, IBA; IEA; ISO (4):
Il1a, Il31ra, Il1b, Eda2r

Further genes annotated to more specific terms (299):
Ccl4, Ccl12, Mrgpra2a, Ifitm6, Rbm15, Tut4, Gpr108, Rbx1, Oas1e, Traf2, Mrgprb5, Ccl21b, Ugcg, Osm, Adipor1, Il17rb, Slc27a1, Rraga, Cul3, Il33, Prmt2, Ifna4, Rps6ka4, Nlrp3, Ccl11,
Mpl, Gm13271, Ifitm7, Pycard, Epg5, Cxcr6, Ifna2, Ikbkb, Ifna12, Ifitm2, Ilk, Tnfrsf18, Il2, Trem2, Ubr4, Il10, Lyn, Xcr1, Tff2, Acbd7, Ctf1, Commd7, Plvap, Egr1, Cxcr2,
Il17ra, Mrgprb4, Rnf31, Nr2c2, Fcer1g, Ccl22, Ccl21a, Eed, Traf1, Cxcr1, Rps6ka5, Il12a, Bbs2, Cd70, Gsdmd, Srsf1, Tollip, Ifne, Mrgpra4, Oas3, Csf2ra, Cib1, Tnfrsf17, Notch1, Krt18,
Il27ra, Ackr1, Ccl1, Casp1, Nlrp6, Tnfsf18, Mkks, Src, Cul4a, Actn4, Csnk2b, Il15ra, Ifna13, Ifna16, Wbp1l, Cxcl12, Hdac4, Il23a, Ifna15, Ifnab, Cxcl9, Stat2, Ifna14, Mrgprb1, Cxcl17,
Sharpin, Il13, Lims1, Ccl19, Pik3ca, Oas1d, Cd300lf, Cd7, Cxcl5, Ifna11, Tnip2, Csf1, Ifih1, Chuk, Ackr3, Mrgprx2, Cxcr3, Cdip1, St18, Txndc17, Usp25, Gab1, Ikbkg, Akt1, Tnfrsf11a,
Ciita, Ifna9, Card14, Mrgpra5, Eif4e2, Ifna1, Cd74, Sin3a, Tmsb4x, Prkaca, Mcemp1, Traf3, Ifng, Sh2b3, Trim65, Ddb1, Mapk3, Ube2k, Trex1, Ccr3, Ctr9, Ifitm3, Cr2, Plcb1, Mas1,
Ccl3, Mrgprb2, Il4ra, Yap1, Lep, Il11, Ccr6, Tnfrsf1b, Sectm1a, Ccr5, Bbs4, Oxsr1, Mapk1, Aim2, Acsl1, Itch, Jmjd8, Appl1, Il15, Il9, Mrgprb3, Irf7, Ccr4, Zswim8, Foxc1,
Cxcl13, Muc19, Irak2, Ifnar2, Foxo3, Wnk1, Il18r1, Ceacam1, Adipoq, Ccl24, Stk39, Irf1, Il17rc, Mrgpra9, Oas1h, Rbck1, Ccl26, Mrgpra8, Cul5, Sirt1, Ackr4, Ripk1, Appl2, Oas1a, Fas,
Epor, Il4, Oas1c, Ifna5, Ikbke, Tnfrsf13c, Dok1, Il34, Mrgprx1, Il12b, Casp3, Tmc8, Rnf7, Ifitm1, Ccl9, Ccl25, Gm13275, Syk, Cxcr5, Il9r, Ccr1l1, Il17re, Oas1f, Mrgprb8, Trp53,
Nfkbia, Tnfsf13b, Gnai1, Il2ra, Mir301, Trim6, Ccrl2, Epo, Hcls1, Ackr2, Il19, Ptk2b, Entrep1, Pik3c3, Adipor2, Gusb, Umod, Oasl1, Il17a, Tnf, Ccr7, Il18rap, Ccr9, Raf1, Gm13283,
Gpr25, Thpo, Oas2, Ccr8, Il17f, Ifna7, Irf3, Prkaa2, Birc2, Ccr10, Smad4, Hax1, Krt8, Ccl5, Ccl8, Csf2, Csf3, Gm13276, Oasl2, Gpr75, Ccl7, Ccl6, Ccl21c, Jagn1, Sectm1b,
Pdgfb, Prl, Tnfrsf4, Nsmaf, Cxcl10, Xcl1, Cxcr4, Ifna6, Spi1, Mapk14, Morc3, Cd4, Il17rd, Mrgpra3, Map3k7, Dab2ip, Nek7, Tradd, Arrb2, Gpr35, Rack1, Ccr1, Tifa, Il1rl1

GO term: cytokine-mediated signaling pathway
The series of molecular signals initiated by the binding of a cytokine to a receptor on the surface of a cell, and ending with the regulation of a downstream cellular process, e.g. transcription.
Identifier: GO:0019221
Synonyms: cytokine and chemokine mediated signaling pathway; cytokine mediated signalling pathway
Parent terms: is a cell surface receptor signaling pathway; part of cellular response to cytokine stimulus
Child terms with annotated genes: tumor necrosis factor-mediated signaling pathway (62); leptin-mediated signaling pathway (11); adiponectin-activated signaling pathway (9); interleukin-18-mediated signaling pathway (12); macrophage migration inhibitory factor signaling pathway (1); interleukin-12-mediated signaling pathway (8); interleukin-15-mediated signaling pathway (10); interleukin-4-mediated signaling pathway (7); interleukin-13-mediated signaling pathway (7); interleukin-5-mediated signaling pathway (7); Kit signaling pathway (3); interleukin-2-mediated signaling pathway (13); interleukin-7-mediated signaling pathway (8); interleukin-8-mediated signaling pathway (5); interleukin-9-mediated signaling pathway (8); macrophage colony-stimulating factor signaling pathway (3); interleukin-11-mediated signaling pathway (8); interleukin-23-mediated signaling pathway (8); interleukin-3-mediated signaling pathway (8); granulocyte-macrophage colony-stimulating factor signaling pathway (5); granulocyte colony-stimulating factor signaling pathway (6); prolactin signaling pathway (4); erythropoietin-mediated signaling pathway (8); oncostatin-M-mediated signaling pathway (8); interleukin-33-mediated signaling pathway (8); interleukin-17A-mediated signaling pathway (7); interleukin-34-mediated signaling pathway (3); chemokine-mediated signaling pathway (90); interleukin-6-mediated signaling pathway (17); interleukin-27-mediated signaling pathway (11); ciliary neurotrophic factor-mediated signaling pathway (8); interleukin-1-mediated signaling pathway (27); interleukin-17-mediated signaling pathway (15); interleukin-10-mediated signaling pathway (6); interleukin-19-mediated signaling pathway (5); interleukin-22-mediated signaling pathway (2); interferon-mediated signaling pathway (74)
